Organism: Mus musculus (genes given as human orthologs)
Source: Harmonizome dataset MPO Gene-Phenotype Associations
Set type: phenotype
Association: gene-phenotype associations from phenotyping studies of knockout mice
Measurement: association by various assays depending on phenotype

Genes (9):
CXCR5, IKZF1, IL7, LTA, LTB, MAP3K14, NFKB2, TNF, TNFSF11

Gene set: absent cervical lymph nodes
absence of the lymph nodes normally found near the neck and shoulders (Mammalian Phenotype Ontology, MP_0009633)
Link: http://www.informatics.jax.org/searches/Phat.cgi?id=MP:0009633
